Organism: Homo sapiens
Source: Enrichr library Reactome 2022
Set type: genes taking part in a curated pathway
Resource: https://reactome.org/download-data

Genes (82):
RFC2 COPS8 GTF2H3 USP45 COPS4 INO80D LRIG3 PIAS3 POLD4 YY1 XPA MNAT1 NFRKB INO80E DDB2 ERCC3 CHD1L POLD2 PIAS1 ACTR8 UBE2N POLD1 CUL4A PARP1 XRCC1
PCNA PARP2 POLR1A COPS3 UBE2V2 RAD23A TFPT COPS6 RBX1 RPS27A UBA52 ERCC2 INO80C CUL4B LRIG1 POLR1B POLD3 SUMO2 GTF2H1 ERCC5 GTF2H4 POLE3 RPA3 INO80 RUVBL1
RFC4 MCRS1 GTF2H2 POLE4 ERCC4 UBE2I COPS2 RNF111 POLE SUMO1 ACTR5 DDB1 SLC19A1 XPC GPS1 COPS5 RAD23B POLE2 ACTL6A COPS7A UBB RFC5 CCNH UBC POLK
INO80B POTEF CDK7 ERCC1 CETN2 GTF2H5 RFC3

Gene list: Global Genome Nucleotide Excision Repair (GG-NER) R-HSA-5696399
